Organism: Xenopus laevis
Source: Gene Ontology annotations
Aspect: cellular component
Evidence codes: IEA electronic annotation

Genes annotated directly: part of, IEA (9):
ap1g1.L, ap1g2.L, ap1g2.S, ap1s1.L, ap1s1.S, ap1s2.L, ap1s2.S, ap1s3.L, ap1s3.S

GO term: AP-1 adaptor complex
A heterotetrameric AP-type membrane coat adaptor complex that consists of beta1, gamma, mu1 and sigma1 subunits and links clathrin to the membrane surface of a vesicle; vesicles with AP-1-containing coats are normally found primarily in the trans-Golgi network. In at least humans, the AP-1 complex can be heterogeneric due to the existence of multiple subunit isoforms encoded by different genes (gamma1 and gamma2, mu1A and mu1B, and sigma1A, sigma1B and sigma1C).
Identifier: GO:0030121
Synonyms: HA1; HA1 clathrin adaptor
Parent terms: is a clathrin adaptor complex; part of clathrin coat of trans-Golgi network vesicle
